# superoxide dismutase activity

Organism: Danio rerio
Source: ZFIN single-gene phenotypes, by affected structure or process
Aspect: molecular function

Catalysis of the reaction: 2 superoxide + 2 H+ = O2 + H2O2.

Genes whose perturbation gives this phenotype (2):
- pycr1a (pyrroline-5-carboxylate reductase 1a): (decreased efficacy) pycr1a<cy51/cy51> (AB) ZDB-PUB-190517-1
- ciao3 (cytosolic iron-sulfur assembly component 3): (decreased efficacy) narfl<ihb166/ihb166> ZDB-PUB-191106-7; (decreased efficacy) narfl<ihb379/ihb379> ZDB-PUB-191106-7

Identifier: GO:0004784
Synonyms: superoxide:superoxide oxidoreductase activity
Parent terms: is a antioxidant activity; is a oxidoreductase activity, acting on superoxide radicals as acceptor
